Dom34-Hbs1 complex
Danio rerio, Gene Ontology annotations

A protein complex consisting of one subunit known as Dom34 or Pelota that has similarity to translation termination factor eRF1, and another subunit, Hbs1, that is a GTPase with similarity to translation termination factor eRF3. The Dom34-Hbs1 complex has a role in cotranslational mRNA quality control by promoting ribosomal subunit dissociation and peptidyl-tRNA release when translation is stalled, facilitating no-go decay and nonstop decay.

Identifier: GO:1990533
Synonyms: Dom34:Hbs1 complex
Parent terms: is a protein-containing complex
Aspect: cellular component
Evidence codes: IBA biological aspect of ancestor; ISS sequence or structural similarity

Genes annotated directly (1):
- pelo (pelota mRNA surveillance and ribosome rescue factor): part of, ISS; IBA
